# somite border

Organism: Danio rerio
Source: FishEnrichr library Anatomy GeneRIF
Set type: genes linked to the term through PubMed papers that mention both

Genes (13):
emx3, aplnra, lbx2, her15.2, itga5, rap1b, dlx4b, dlx3b, her12, itgb1a, cxcl12a, her7, her1
